Transcription factor: ZBED1 (zinc finger BED-type containing 1)
Species: Homo sapiens
Database: ChEA3, ReMap ChIP-seq library
Content: genes near the strongest ChIP-seq peaks of the factor, merged over experiments

Putative targets (1447):
H3C4 H2AC7 H2BC7 SLAMF1 MIR612 GATA2-AS1 H4C5 NEAT1 GATA2 H4C4 H2BC8 H2AC8 HLA-DMA BRD2 BHLHE40-AS1 H2AC14 H2BC14 H4C11 BHLHE40 H3C10 H2AC13 CBX3 H4C12 H2BC13 HNRNPA2B1
MIR21 FASN H3C6 H2BC6 H2BC15 H2AC15 H3C2 H2AC4 PHF19 B2M PATL2 MIR126 RNU6-450P H4C2 HERPUD1 SNORD28 SNORD27 SNORD26 SNORD25 SNORD30 SNHG1 HNRNPA1 SLC3A2 CBX5 SNORD22
H2BC5 MIR6886 H2BC3 H1-4 NEK8 TLCD1 DUS1L P2RY11 CIRBP H3C3 SNORD4B SNORD12 SNORD42A SNORD105B SNORD12B CIRBP-AS1 H4C9 H2AC11 SNORD4A DALRD3 H2BC11 MIR191 H4C1 NDUFAF3 MIR425
MIDN GPR15 EGFL7 PRR7-AS1 TRIM69 PRR7 SNORD12C SNORD105 GPR183 SNORD42B ZNFX1 H3C1 ZFAS1 PPAN PPAN-P2RY11 H1-3 MIR3188 JUND TRAJ47 TRAJ46 TRAJ45 TRAJ44 IRF2BP2 TRAJ43 TRAJ42
TRAJ48 DNAJB8 TRAJ41 RPL23A TRAJ49 TRAJ40 TRAJ39 TRAJ38 TRAJ50 TRAJ37 TRAJ36 IMPDH2 MIR4321 TRAJ35 AMH TNFRSF6B TRAJ34 RAB34 OAZ1 EIF3G JSRP1 TXNIP H2BC12 TRAJ33 TRAJ52
MIR4530 ZFP36 H2AC12 TRAJ32 H3C12 H2AC17 WDR74 RNU2-2 H2AC6 CCR7 FAM174C H2BC17 ANGPTL6 H2BC4 INSIG1 EEF1A1 IRF4 MIR4647 MIR3143 DBN1 TRAJ31 H1-1 ATP5F1D H1-5 H3C11
PLEKHJ1 SF3A2 H4C13 MIR92A1 PLEKHG2 MIR19B1 MIR6789 MIR20A H2AC16 MIR19A MIR18A MIR17 AGPAT2 TRAJ53 ACTB TRAJ30 MIR1227 JMJD8 SLC35B2 TRAJ54 MIR6816 RANBP1 FKBP2 TRMT2A ZGPAT
STUB1 DDIT4-AS1 DDIT4 TRAJ29 NFE2 HSP90AB1 IER2 STX10 COPZ1 FLNA ARFRP1 TUBB EMD IQCN DENND2D H4C6 MIR17HG TRAJ28 RHBDL1 RNU7-26P VEGFB TRAF4 MIR4638 VPS9D1 TRIM41
TRAJ27 ZNF276 WDR24 ICAM4 MDC1 TRAJ56 CBARP DNAJC4 DNAJB8-AS1 MIR1248 SNORA81 CHI3L2 SNORA63 SNORA4 RPL10 TMSB4X TRAJ26 PPP1R14B SNORD2 ICAM5 TRAJ25 TRAJ57 SNORA77B LDLR SLC38A2
PTPN6 TRAJ24 ACTG1 GCSAM SNHG32 TRAJ23 HSPA1B SNORD48 EIF4A2 SNORA70 MIR6515 RNU7-1 TRPT1 RHOT2 NUDT22 HLA-DQB1-AS1 TRAJ58 H1-2 CLDND1 DNASE1L2 MIR3652 TRAJ22 HLA-DMB FLOT1 PROCA1
MIR4444-1 IER3-AS1 C12orf57 HSP90B1 RAD23A HNRNPA3 MIR200CHG SNORD96A SNORD52 CALR MIR200C TRAJ21 SNORA57 CSKMT C11orf98 WDR6 MIR141 FBXL18 TRAJ20 HLA-DQA1 ZDHHC8 TRAJ59 TRAJ19 TRAJ18 FSCN2
DDX39A IER3 SNORD95 TRAJ17 ZFP36L1 ICAM1 STX5 UQCC3 PLCB3 TRAJ16 TRAJ61 VPS9D1-AS1 GAS5-AS1 PTPRCAP RPS6KB2-AS1 PEAK3 UBC MIR5188 FBXL16 E4F1 TRAJ14 LBHD1 TRAJ13 MIR155 ARHGDIA
TRAJ12 DDX39B DDX39B-AS1 TRAJ11 RN7SL472P PIM1 CCDC116 SCO2 ATP6V1G2-DDX39B H4C7 SNORD84 NFKBIL1 HSPA1A YDJC SCARNA12 TYMP TRAJ10 SNORD37 SNORA73B ZBTB37 NFKBIE CDT1 HSPA1L SNORA73A MFSD11
INTS5 FARSA ATP6V1G2 MIR636 CORO1B SDF2L1 SRSF2 MED29 TRAJ9 GAS5 PAF1 SNHG3 RCC1 SCIMP CIMAP1B H3C7 SNORD117 TRAJ7 MT-TG MT-ND3 MT-TR MT-ND4L MT-ND4 TM7SF2 MT-CO3
MT-ATP6 MT-ATP8 H2BC9 MT-TK EEF2 PGP MT-CO2 MT-TD MT-TS1 PIEZO1 RACK1 MT-TH MT-TS2 COPS6 METRN MT-TL2 MT-ND5 TRAJ6 RN7SL473P MT-CO1 MT-TY MT-TC RPS2 MT-TN RN7SL600P
ZNHIT2 MT-TA SNHG9 MIR25 MT-TW SNORA78 MIR93 SNORA33 TRAJ5 MAT2A MIR106B SNORA64 SNORD100 TECR FARSA-AS1 MT-ND2 ECI1 PPP4C MT-TM MT-TQ RPS6KB2 DAPK3 MT-TI ALYREF ANAPC11
ADAMTSL4-AS1 GANAB SNORA10 FSCN1 TRAJ4 MT-ND1 MT-TL1 TRAJ3 MIR567 SNORD101 TRAJ2 BRICD5 BAG6 APOM CD69 PHB2 TRAJ1 RNF151 EMG1 RFNG TRAC MT-ND6 RPS12 NPB MT-TE
MT-CYB HLA-DQB1 CABP4 SNORA75 GPR152 ANTKMT MT-RNR2 C6orf47-AS1 SNORD20 MT-TV SPATA2L P4HB EFEMP2 METTL23 JMJD6 C6orf47 IL21R UBXN1 TRDV3 MIR301B MT-TT CFL1 NDUFB10 SNORD65 MT-TP
MIR130B MRPL49 MT-RNR1 ZNF3 CBFA2T3 SNORD49A MT-TF FAU EFNA2 RN7SL353P SNORD49B MDC1-AS1 NAB2 RECQL4 LRRC14 NEMP1 SNORD17 APRT SYNGR2 SNHG29 FNBP1 LINC02332 PIDD1 RPLP2 TAFAZZIN
GPS1 SNORA52 CTSW SLC33A2 LSM2 ALDOA GADD45GIP1 MCL1 CSNK2B MCCD1 GAPDH LINGO3 PMAIP1 HAGHL CCDC78 DNASE1L1 MIR3187 ENO3 SNORD82 TMEM151B TRIM7 HNRNPF PFN1 RPL3L HES1
GPANK1 TBL3 MUS81 MICOS13 MYL6 PTP4A2 AP4M1 SNORD14E MGME1 FERMT3 SNX5 HSD11B1L DUSP22 ID3 MYL6B CD48 SNORD14D ARPC5L PTMA MCM7 PDLIM7 SNORD14C RPL35 MIR1244-1 CETP
PNPLA2 IL40 JUNB MIR6835 MRPS18B NACC1 FIBP MLLT6 MIR4734 TRMT1 MIR155HG PPP1CA PPP1R10 BTG1 RNU6-1105P LINC01619 MIR548AC CNN2 CCDC85B TNFAIP3 PLPPR3 SMIM29 MIR6728 TRAF1 HMGA1
MIR4257 BSG C20orf204 LINC00184 RNU6-2 SNORD35A SNORD34 SNORD33 CDKN1A TMEM259 SNORD32A MIR4745 GPR137 LYL1 SHFL MIR5695 MIR142 RPL13A HLA-DPB1 SLC25A22 SNORD36C HEXIM1 SNORD36A EEF1G HSPA8
CCDC106 RHOF SNORD36B RPS11 CASC19 SAE1 HCN2 RRM2 H1-6 SNORD24 PKN1 PANO1 PANDAR SURF2 MIR4736 SURF1 RNU6-118P SYCE2 ZC3H4 AZU1 RPL7A LINC01089 RNU6-927P NAPSA RPS16
MED22 GGCX VAMP8 CRACR2B LRRC24 GPT RGS1 MIR6832 CLECL1 CCR9 SETD1B SUPT5H LY6G5B MIR5684 TSPOAP1 SNORD35B HLA-DPA1 ENO1-AS1 HIC1 KLF16 SNORA62 HLA-DOA SLC25A11 SOX18 ADAMTSL4
PCYT2 TUT1 GPR55 SLC25A6 TCEA2 ENO1 RNF167 RFTN1 NARF SNORA6 MLST8 BBC3 ABCA7 MIR3190 RNU7-18P RPSA GP1BB MIR6751 WDR90 CFLAR SNORD3J U2AF2 PLEK MIR637 POLR3GL
CYBC1 TMEM134 RHOH GREP1 MBD6 ANKRD34A EXOSC4 DDIT3 C8orf82 MTA2 ZNF581 CD151 H3C8 PTGES3 CARNS1 CD58 MRPL4 WDR46 MIR6873 PFDN6 MIR6834 ZNF580 MIR6847 LINC02446 H2BC10
B3GALT4 SLC2A1-DT SLC2A1 MIR616 RGL2 MIR6747 MIR639 NDUFA7 RPS28 TFRC MIR4754 PKMYT1 DNAJB1 KLF6 PPP1R35 TBX6 SNORD88B MIR150 PRDX2 LNPEP ATAT1 SNORD88A FUS RPS5 RFC4
GPAA1 MGAT4B KLHDC7B HSPE1 ZGLP1 REXO1 PTBP1 NFKBIA RN7SL215P FTL ESYT1 ZC3H10 SNORD88C HSPE1-MOB4 RN7SKP150 ANXA2R SNORD69 SLAMF7 TUBB4B TSPOAP1-AS1 RN7SL809P SQSTM1 MIR1306 LINC00106 NRM
DUSP2 C19orf48P TRABD2A MIR3618 DDAH2 C19orf25 MIR212 H4C3 WDR38 LMNB1 SNORD72 MIR4726 OR2B2 LMNB1-DT CEND1 PPIL2 CLDN9 SNORD19B TRDC CLIC1 MIR3128 CBX4 FOXO3 RNF225 MSH5
MIR132 MSH5-SAPCD1 LAPTM5 RPL36 MALAT1 SNORA3B SLC35A2 RNU2-62P SEPTIN5 CD74 PPP1R18 RPL41 PPP1R15A SNORA3A USP3 RN7SL126P TMSB10 ZCWPW1 HEXIM2 SNORD68 DAND5 LINC02397 SNORD19 ATF4 SREBF1
MEPCE HSPA5 MKNK2 MIR6807 LTA VPS52 RPS18 TIFA ALPK1 EIF1 DIPK1B HMBS TRIM28 RPL13 RPL27A TNFRSF8 MIR103A2 FAAP100 NCAPH2 H2AX RN7SL525P CASKIN1 GLCCI1 LINC00158 PIM2
NFKBID HCST NUP62 IL4I1 PKM FLT3LG MAF1 H2AC20 ROM1 VARS1 H2BC21 RNU6-304P ZNF837 UQCC6 RPL37 KCNC3 TNFRSF12A ATF5 BOLA1 H2AC21 B3GAT3 TIGD5 EML3 LINC01977 TDG
DEXI SPAG7 TMEM277P LMF2 TUBA1B LRRN4CL CLDN6 ADGRE5 EEF1D SFPQ LINC01585 LSM4 TRIM52 CYC1 DVL2 TRIM52-AS1 MIR33B IFITM1 ASTL NOXO1 GFER PBRM1 TNFSF9 RPS9 ARHGAP4
MIR6777 SYVN1 CHMP2A NAA10 CLEC16A TBC1D10C PHF23 MIR4751 CATSPERH NXF1 RPL15 VPS51 CIMIP2A EHBP1L1 WDR97 RAB8A CCDC9 MIR3193 ZBTB45 SHARPIN ID1 COX20 TRPV2 SLC34A3 MIR6855
LINC02560 RNU6-950P UBALD2 RNASEH2A FAM89B THAP7-AS1 MIR6758 SNORA38 CTDSP1 AHNAK BCOR MIR4292 GABARAP LPXN SMIM14 SERTAD1 THAP7 POLR2L AJM1 GRIN3B ZFP91 FOSL1 ZFP91-CNTF IFITM2 THOC6
RNU6-97P PCBP1-AS1 ZNRD2 ZNRD2-DT TLCD3B TSPAN4 ASMTL-AS1 GATD1 MIR6864 FOSB MSC HCFC1R1 PLEKHA4 GPX4 GLUL TNF ACP4 ZNF584 ARID3A SPCS1 YPEL3 MIR6850 CD320 TMC6 MIR6865
RN7SL390P RPL8 CPNE7 SRSF3 RNU7-11P PRAME H4C8 MIR185 PAQR4 PLCD3 MIR26B IL21R-AS1 RPLP0 RNF224 POLR2E HJV PXN-AS1 GCN1 OPLAH GPR107 PCBP1 SNORD50B TSEN34 LINC01816 MIR6514
TMEM223 FGR ZNF34 MBOAT7 VEZF1 F2RL3 RNU6-1238P MIR6774 KISS1R SURF6 BTG2 SRSF7 GLT8D1 GEMIN6 BTG2-DT PCIF1 SOCS2-AS1 PNN CISD3 REEP6 PCSK4 SNHG19 SNORD60 TRAF7 PRRC2A
MIR324 MAN2A2 ACBD4 NR1H2 SNHG5 STPG3 CYSRT1 SIPA1 SIRT7 GAMT FCGRT IFITM5 PRTN3 SNORD83B SMAD3 MIR6748 MSRB1 SNORA48 RPS6 SNORD10 NEU1 SNORD83A SNORA67 EGR1 PHPT1
MIR4690 TYROBP TMEM179B POLD1 LY6G6C CCNL1 CD68 TMC8 PSD RN7SL649P TANGO2 GP1BA DAZAP1 UBE2M SOCS2 ARVCF FDX2 GDF15 HLA-DRA DGCR8 ANKRD13D MZF1-AS1 STPG3-AS1 RNF208 FBXL15
EIF4A1 ZNF517 THAP9 PYCR3 WDR18 SMG9 GIPC1 RNPEPL1 ERCC1 MIR4738 ATN1 THAP9-AS1 RAB44 BTBD19 UNK MIR4489 RN7SL28P SNORA17A RNA5SP440 SEC31A IER5 DYNLT4 RN7SL395P LIX1L RPS19BP1
SLC18B1 ISYNA1 NELFB ZFP36L2 TRDJ3 CXXC5-AS1 DUSP28 R3HDM4 RENBP SNORD99 MIR4505 SSBP4 SPACDR ATP5F1B GNL3 SNORA61 MOB1A LINC02541 SNORD43 CIAO3 SNORA44 IFFO1 RNU4-82P H3-3B LINC01126
MIR589 PIK3R6 SURF4 CPOX RPL29 SNHG7 VIM-AS1 MOGS HNRNPL LINC02166 LONP1 NARF-AS1 STKLD1 PGGHG MAMDC4 MPIG6B ZNF784 SNORD59A CATSPERD P2RX6 MINCR MIR3189 CARD6 TK1 NOP14-AS1
SLC75A1 CD83 VIM STAT5A CUEDC2 AFMID TRAPPC6B BAX MPDU1 RPL3 SNAI3 SRSF1 SYNGR3 PLK3 APC2 ZFPL1 MYL12B CDCA5 CXXC5 H1-10-AS1 LY6G5C ARHGAP45 ANKMY1 NAA25 RNPS1
DLGAP1-AS2 MSC-AS1 MRPL53 SNHG12 LINC01962 H1-10 DLG4 SNAI3-AS1 MVD ZBTB35 PYCARD-AS1 MIF4GD SKIL SPEN LRRC25 MYC RNU6-752P E2F2 HGH1 SNORA24 RPS24 CD79A SNORA20 INAFM1 MTHFD2
SUPT4H1 WBP1 C2CD2L RPS15 KIF2C RNU7-45P MIR6797 SNHG8 MEF2C-AS1 DOK3 RNU6-777P LY6G6D HOXB-AS1 TEDDM1 RPL23 NAPRT MAFG SNORA21 AUP1 MILIP LY6G6E HTRA2 APOLD1 IFITM3 ZNF696
SNORA21B GUK1 MXRA7 GP6 HOXB2 RPL36AL MGAT2 MIR6088 RNU5D-1 P2RX2 SLC27A5 TAPBP CCL22 SNORD104 SNORA50C SNHG25 ABHD16A LY6G6F ARRDC3 MIR146B CASC11 CD80 ARRDC3-AS1 MIR4646 CLCN6
ABHD17A MIR4420 SH2B3 MIR6846 LINC00641 SNORD57 DQX1 SNORD56 CNPY4 IRF8 SNORD86 DENND4B RCSD1 NARF-IT1 SLC25A1 ZNF335 SP3 MIR4750 MIR3153 CRTC2 ABHD14B MRPS34 NME3 MYO1G EME2
RN7SL827P TAF6 EHD1 CFAP410 SNORA51 ACY1 PYCARD LIME1 NDUFS7 CKS2 KREMEN2 DYNC1H1 MRPL12 BAD OVCA2 SECISBP2 SNORA9 SNORD110 MTHFR LINC01627 ISG15 RNU6-850P LINC01311 ZNF48 LTBP3
SNORA29 PGPEP1 SLC29A1 MIR1292 C6orf136 YWHAZ INO80B-WBP1 HES4 INO80B ASB2 P4HTM HNRNPU VPS11 RNU5F-1 SNHG15 MSH4 RPL37A RN7SL513P MIR1229 FES CYBA TRDJ2 MROH6 GGA3 CD84
KCNK7 LZTFL1 TIMM17B HSH2D TTC31 NOP56 CCDC142 ATP6AP1 H2BC26 ELP5 MIR4659A MRPS7 SNAPC5 H2AC25 LBX2-AS1 SNORD45B LBX2 PQBP1 RFC2 SERTAD3 GNGT2 LTB RNA5SP146 TRIM66 ACADVL
PYGO2 PIAS4 SNORA80B ABI3 TNFRSF13C DMTF1 PCNX3 CX3CL1 MIR6881 MAP3K11 PPIA SNORD45A UNC45A MYL12A SNORD18C SPC24 CLCF1 MIR4512 LINC01020 ZBTB17 MIR6737 ODC1 AGBL5-AS1 SNORD18B MIR3677
SNORD45C HOXB-AS3 PRX SHC1 AIF1 AURKB CKS1B ADO SNORD16 BEST4 SRRM2-AS1 PCGF1 SPN ARHGEF1 IZUMO4 SRRM2 TCF3 SNORD18A SNORD38A ESRRA ZNF594 CUTA RPS14 TLR10 MIR4258
AHDC1 CTDNEP1 MIR6786 TBC1D17 ELANE PTOV1-AS2 BAZ2A MRPL40 RABGGTB AGPAT5 MIR5196 MOB3A MCPH1-AS1 MIR4666A SAPCD1 TLX2 SNORD46 RAB11FIP1 RNU2-60P RXFP4 LINC02132 ZWILCH SNORD55 PNKP MDS2
RNU6-487P MIR192 SYNGAP1 AKT1S1 JUN KCNH2 SCARNA10 JARID2 RBM15 KLK1 GPR18 MIR194-2 POLR3A JARID2-AS1 MYL11 RPS8 TCP1 RBM15-AS1 MOB4 MRPL18 JUN-DT GJC2 TMEM69 RN7SL402P SMG7
GPBP1L1 MIR378I SMG7-AS1 TBC1D10B DCXR RNU5E-6P TRDJ4 GLI4 CIITA SOD2-OT1 HOXB1 RHOC GFUS SAPCD1-AS1 IDH3B RN7SL693P SPMAP1 GALK1 RNU1-108P MIR6729 PNRC2 BCL2L11 RNA5SP115 CDC37 BMI1
PYGM MIR940 LINC01004 TAGLN2 PA2G4 RNU6-1337P RN7SKP193 NOS3 SRGN VAMP5 PPM1N SNAPIN FXYD4 SSH3 GAPVD1 SRRT MTFR2 RPS17 NUBP2 TMEM129 SLC25A19 FASTK
